Lymphocyte, Blood, Lung Cancer
Homo sapiens, CellMarker 2.0

Cell Ontology: CL:0000542
Papers: DNA methylome profiling of circulating tumor cells in lung cancer at single base-pair resolution. Oncogene 2021 (PMID 33564067)
Tissue: Blood
Condition: Lung Cancer

Marker genes (1):
- CD4 (CD4 molecule): experiment (PMID 33564067)
